# detection of chemical stimulus involved in sensory perception of bitter taste

Organism: Macaca mulatta
Source: Gene Ontology annotations
Aspect: biological process
Evidence codes: IBA biological aspect of ancestor; IEA electronic annotation

The series of events required for a bitter taste stimulus to be received and converted to a molecular signal.

Genes annotated directly: involved in, IBA (9):
GNAT2, LOC693777, LOC693892, LOC694161, LOC704388, RTP1, RTP2, RTP5, TAS2R9

Genes annotated directly: involved in, IEA (10):
AZGP1, CA6, LOC693643, LPO, PIGR, PIP, TAS2R10, TAS2R41, TAS2R42, TAS2R60

Genes annotated directly: involved in, IBA; IEA (16):
- LOC693513 (taste receptor type 2 member 50)
- RTP3 (receptor transporter protein 3)
- RTP4 (receptor transporter protein 4)
- TAS2R1 (taste 2 receptor member 1)
- TAS2R13 (taste 2 receptor member 13)
- TAS2R14 (taste 2 receptor member 14)
- TAS2R16 (taste 2 receptor member 16)
- TAS2R3 (taste 2 receptor member 3)
- TAS2R38 (taste 2 receptor member 38)
- TAS2R39 (taste 2 receptor member 39)
- TAS2R4 (taste 2 receptor member 4)
- TAS2R40 (taste 2 receptor member 40)
- TAS2R46 (taste receptor, type 2, member 46)
- TAS2R5 (taste 2 receptor member 5)
- TAS2R7 (taste 2 receptor member 7)
- TAS2R8 (taste 2 receptor member 8)

Identifier: GO:0001580
Synonyms: bitter taste detection; perception of bitter taste, detection of chemical stimulus; perception of bitter taste, sensory transduction of chemical stimulus; sensory detection of bitter taste; sensory detection of chemical stimulus during perception of bitter taste; sensory transduction of bitter taste
Parent terms: is a detection of chemical stimulus involved in sensory perception of taste; part of sensory perception of bitter taste
